Curated gene-disease associations, DisGeNET
Organism: Homo sapiens
Each line gives the genes, then the name.

CLN5 -> CEROID LIPOFUSCINOSIS, NEURONAL, 5
CLN8 -> CEROID LIPOFUSCINOSIS, NEURONAL, 8
CIZ1 -> CERVICAL DYSTONIA, PRIMARY
CFHR5, CFHR1 -> CFHR5 DEFICIENCY
TFAP2B -> CHAR SYNDROME
MFN2 -> CHARCOT-MARIE-TOOTH DISEASE, AXONAL, AUTOSOMAL DOMINANT, TYPE 2A2A
MFN2 -> CHARCOT-MARIE-TOOTH DISEASE, AXONAL, AUTOSOMAL RECESSIVE, TYPE 2A2B
MFN2 -> CHARCOT-MARIE-TOOTH DISEASE, AXONAL, TYPE 2A2 (disorder)
RAB7A -> CHARCOT-MARIE-TOOTH DISEASE, AXONAL, TYPE 2B (disorder)
NEFH -> CHARCOT-MARIE-TOOTH DISEASE, AXONAL, TYPE 2CC
ATP1A1 -> CHARCOT-MARIE-TOOTH DISEASE, AXONAL, TYPE 2DD
NEFL -> CHARCOT-MARIE-TOOTH DISEASE, AXONAL, TYPE 2E (disorder)
HSPB1 -> CHARCOT-MARIE-TOOTH DISEASE, AXONAL, TYPE 2F
GDAP1, JPH1 -> CHARCOT-MARIE-TOOTH DISEASE, AXONAL, TYPE 2K
HSPB8 -> CHARCOT-MARIE-TOOTH DISEASE, AXONAL, TYPE 2L (disorder)
DYNC1H1 -> CHARCOT-MARIE-TOOTH DISEASE, AXONAL, TYPE 2O
LRSAM1 -> CHARCOT-MARIE-TOOTH DISEASE, AXONAL, TYPE 2P
DHTKD1 -> CHARCOT-MARIE-TOOTH DISEASE, AXONAL, TYPE 2Q
TRIM2 -> CHARCOT-MARIE-TOOTH DISEASE, AXONAL, TYPE 2R
IGHMBP2 -> CHARCOT-MARIE-TOOTH DISEASE, AXONAL, TYPE 2S
MME -> CHARCOT-MARIE-TOOTH DISEASE, AXONAL, TYPE 2T
MARS1 -> CHARCOT-MARIE-TOOTH DISEASE, AXONAL, TYPE 2U
NAGLU -> CHARCOT-MARIE-TOOTH DISEASE, AXONAL, TYPE 2V
HARS1 -> CHARCOT-MARIE-TOOTH DISEASE, AXONAL, TYPE 2W
SPG11 -> CHARCOT-MARIE-TOOTH DISEASE, AXONAL, TYPE 2X
VCP -> CHARCOT-MARIE-TOOTH DISEASE, AXONAL, TYPE 2Y
MORC2 -> CHARCOT-MARIE-TOOTH DISEASE, AXONAL, TYPE 2Z
PMP2 -> CHARCOT-MARIE-TOOTH DISEASE, DEMYELINATING, TYPE 1G
PRX -> CHARCOT-MARIE-TOOTH DISEASE, DEMYELINATING, TYPE 4F
DNM2 -> CHARCOT-MARIE-TOOTH DISEASE, DOMINANT INTERMEDIATE B (disorder)
INF2 -> CHARCOT-MARIE-TOOTH DISEASE, DOMINANT INTERMEDIATE E
GNB4 -> CHARCOT-MARIE-TOOTH DISEASE, DOMINANT INTERMEDIATE F
NEFL -> CHARCOT-MARIE-TOOTH DISEASE, DOMINANT INTERMEDIATE G
KARS1 -> CHARCOT-MARIE-TOOTH DISEASE, RECESSIVE INTERMEDIATE B
PLEKHG5 -> CHARCOT-MARIE-TOOTH DISEASE, RECESSIVE INTERMEDIATE C
COX6A1 -> CHARCOT-MARIE-TOOTH DISEASE, RECESSIVE INTERMEDIATE D
VCP -> CHARCOT-MARIE-TOOTH DISEASE, TYPE 2Y
GDAP1 -> CHARCOT-MARIE-TOOTH DISEASE, TYPE 4A (disorder)
SH3TC2 -> CHARCOT-MARIE-TOOTH DISEASE, TYPE 4C
NDRG1 -> CHARCOT-MARIE-TOOTH DISEASE, TYPE 4D
